GO term: defense response to symbiont
Species: Sus scrofa
Database: Gene Ontology annotations
Description: Reactions triggered in response to the presence of a symbiont that act to protect or prevent damage to the host.
Identifier: GO:0140546
Parent terms: is a defense response to other organism
Child terms with annotated genes: antimicrobial humoral response (101); innate immune response (395)
Aspect: biological process
Further genes annotated only to more specific terms: 441
Evidence codes: IEA electronic annotation

Genes annotated directly (1):
- JAK2 (Janus kinase 2): involved in, IEA
